Organism: Mus musculus
Source: PathWhiz, Enrichment Map gene sets
Note: members projected from human orthologs

Genes (10):
- Cacna2d2 (calcium channel, voltage-dependent, alpha 2/delta subunit 2)
- Abcc8 (ATP-binding cassette, sub-family C member 8)
- Scn5a (sodium channel, voltage-gated, type V, alpha)
- Gcg (glucagon)
- Snta1 (syntrophin, acidic 1)
- Slc2a2 (solute carrier family 2 (facilitated glucose transporter), member 2)
- Cacnb1 (calcium channel, voltage-dependent, beta 1 subunit)
- Sntb1 (syntrophin, basic 1)
- Cacna1a (calcium channel, voltage-dependent, P/Q type, alpha 1A subunit)
- Sntb2 (syntrophin, basic 2)

Pathway: Pancreas Function - Alpha Cell
Identifier: PW122296
